hyperprolinemia type 2
Xenopus laevis, Alliance of Genome Resources disease annotations

A hyperprolinemia that has material basis in homozygous or compound heterozygous mutation in the pyrroline-5-carboxylate dehydrogenase gene on chromosome 1p36.

Identifier: DOID:0080543
Synonyms: 1 alpha pyrroline-5-carboxylate dehydrogenase deficiency; 1-pyrroline-5-carboxylate dehydrogenase deficiency; deficiency of pyrroline-5-carboxylate reductase; HPII; hyperprolinemia type II; HYRPRO2
Parent terms: is a autosomal recessive disease; is a hyperprolinemia
Evidence codes: IEA electronic annotation

Associated genes (1):
- aldh4a1.L (aldehyde dehydrogenase 4 family member A1 L homeolog): implicated via orthology, IEA based on ALDH4A1 (Hsa)
